Organism: Homo sapiens
Source: ChEA3 tissue library, muscle
Content: genes co-expressed with the factor in samples of this tissue

Co-expressed genes (300):
CRTC3, RIPOR1, TMEM184B, SAMD4B, CIC, INF2, PIP5K1C, USP36, RIN3, ABL1, EEIG1, HDAC7, SCAMP4, SKI, SEC16A, STXBP1, PPP1R9B, MED15, AP2A2, RAB43, ZSWIM8, PML, DLG5, MON1B, TTC7A,
BET1L, SLC9A1, BRD3OS, ARHGAP17, GLIS2, NUMBL, ZFP41, ATN1, SELENON, MAPK7, ZYX, PLBD2, PLEKHM1, MC1R, BCL9L, CYBC1, CLIP3, CAPN5, CAMKK2, MGRN1, SORBS3, LRP10, SNX33, RNF26, MINK1,
ARAP1, MOB3A, ITPKC, GPR137B, EHD2, RNF24, PRRT3, RBP5, KCNK4, NPAS2, CNOT12, TPP1, SH3BP5, MAN2B2, RAB11FIP5, ZNF598, GAK, FGFR1, HGSNAT, MAN2B1, RELA, NLGN2, SMG6, PTPN23, HGS,
BACE1, ZDHHC8, CMIP, NLRP1, IL17RA, CDC42BPB, ITPRIP, WIPF1, TECPR2, MYO9B, MROH1, VASN, SLC1A5, PPP1R12C, ANKDD1A, ASB6, CERCAM, TBC1D2B, TNFRSF1A, RFX2, GNA12, LTBR, TBC1D10A, HM13, TFE3,
PRELID3A, METRNL, SGSH, SLC6A9, AKNA, PRKD2, AMPD2, DENND2B, TRIM56, ZFP36L2, CLSTN1, SLC35C1, MBOAT7, NFE2L2, TBC1D9B, TMEM214, DGKA, PRMT2IP, PCNX3, DLGAP4, SBNO2, C1RL, TIMP2, CYB5R3, CALHM2,
GRINA, SLC35H1, ATXN2L, PLXNA3, TGFB1, ZMIZ1, SPNS1, XPO6, SYVN1, CD81, HEXA, STAT6, ARHGEF5, FAM86FP, AP2A1, AP5Z1, TTLL3, AEBP1, KAZN, SH3PXD2B, AMZ1, NDST2, LMF1, ARHGEF10, WASF2,
KCTD11, CTIF, WIPF2, MTX1, HPS1, TEPSIN, MRTFA, PCOLCE, CLCN7, IDUA, KIAA1614, EML3, LARP6, WDR81, SSH3, KDSR, COL6A2, CRAMP1, CREB3L1, GRN, PPP1R18, TMEM256-PLSCR3, FBLN2, ZMIZ2, DAP,
TRIOBP, MGAT1, PCDHGA12, ARHGEF1, ST6GALNAC6, TRPV4, KLHL29, MAST3, TSKU, BAHD1, SHROOM1, CTD-2575K13.6, MYADM, NFASC, CARS1, GALNS, LMF2, SMG9, WIZ, KLF4, ERN1, ARSA, ANKRD11, PLK3, ANKS6,
UNC119B, BCL2L2, SUSD6, CDC42EP2, RARG, OSMR, TOX2, SNX9, LTBP3, FAM86B3P, TCIRG1, LAT, VAT1, TRAF7, COL6A1, ABCC1, MMP24OS, CHFR, PCGF2, RAET1G, FCHSD1, ADCY3, G6PD, BGN, RBCK1,
PGS1, MXRA8, EP400, FAM86HP, NADK, ZDHHC1, LZTS2, ENG, HLX, ZC3H7B, LRP1, PABPC1, PLXNB2, PGLS, ARHGDIA, RP11-903H12.5, TCF7L2, CTSA, LBX2, EPS8L2, MARVELD1, SSH1, CLCF1, SNX1, OSBPL5,
RAB3IL1, ZNF275, PCDHGA4, MMP2, MICALL2, TRIM62, SUPT6H, MBTPS1, MYD88, MUC1, TSHZ3, DNMBP, POM121L9P, PPM1M, MAPK3, RUNX1, KATNIP, POFUT2, GGN, MAP3K12, SLC29A3, KLF16, EHBP1, PSAP, IDS,
OR2A9P, CPT1C, RHBDF1, WHRN, RRBP1, IMPDH1, APC2, BCL3, ELF4, MRGPRF, NPDC1, GATD1, PMM2, CDC42EP1, PIANP, CAPN15, SHISA5, SCAMP2, RP11-495P10.9, PIGG, RPS6KA2, KCNAB2, ZBTB4, EFEMP2, NFATC4

Transcription factor: MNT (MAX network transcriptional repressor)
